# UDP-N-acetylglucosamine 2-epimerase activity

Organism: Canis lupus familiaris
Source: Gene Ontology annotations
Aspect: molecular function
Evidence codes: IEA electronic annotation

Catalysis of the reaction: UDP-N-acetyl-D-glucosamine = UDP-N-acetyl-D-mannosamine.

Genes annotated directly (1):
- GNE (glucosamine (UDP-N-acetyl)-2-epimerase/N-acetylmannosamine kinase): enables, IEA

Identifier: GO:0008761
Parent terms: is a racemase and epimerase activity, acting on carbohydrates and derivatives
